Disease: primary autosomal recessive microcephaly 5
Species: Danio rerio
Database: Alliance of Genome Resources disease annotations
Description: A primary autosomal recessive microcephaly that has material basis in homozygous or compound heterozygous mutation in the ASPM gene on chromosome 1q31.
Identifier: DOID:0070280
Synonyms: MCPH5
Parent terms: is a autosomal recessive primary microcephaly
Evidence codes: IEA electronic annotation

Associated genes (1):
- aspm (assembly factor for spindle microtubules): implicated via orthology, IEA based on ASPM (Hsa); IEA based on ASPM (Hsa), asp (Dme)
